# KLF8

Organism: Homo sapiens
Source: miEAA, NPInter mature

microRNAs (12):
- hsa-miR-105-3p
- hsa-miR-1250-5p
- hsa-miR-1267
- hsa-miR-3065-3p
- hsa-miR-30a-3p
- hsa-miR-30b-3p
- hsa-miR-30c-1-3p
- hsa-miR-30d-3p
- hsa-miR-30e-3p
- hsa-miR-7-1-3p
- hsa-miR-7-2-3p
- hsa-miR-944
